Organism: Homo sapiens
Source: Enrichr library PFOCR Pathways 2023
Set type: genes read from a pathway figure of a published paper
Resource: https://pfocr.wikipathways.org/

Genes (10):
- EGFR (epidermal growth factor receptor)
- EIF4E (eukaryotic translation initiation factor 4E)
- ELL (elongation factor for RNA polymerase II)
- MAX (MYC associated transcriptional regulator X)
- MKNK2 (MAPK interacting serine/threonine kinase 2)
- MYC (MYC proto-oncogene, bHLH transcription factor)
- PKM (pyruvate kinase M1/2)
- RAC1 (Rac family small GTPase 1)
- SRPK1 (SRSF protein kinase 1)
- SRSF1 (serine and arginine rich splicing factor 1)

Gene set: PMC7453310 F3
Study: PMC7453310
